Organism: Mus musculus
Source: Gene Ontology annotations
Aspect: biological process
Evidence codes: IGI genetic interaction; ISO sequence orthology

Genes annotated directly (4):
- Cyp27b1 (cytochrome P450, family 27, subfamily b, polypeptide 1): involved in, ISO
- Fgfr1 (fibroblast growth factor receptor 1): acts upstream of or within, IGI with Fgfr4 PMID:24259513
- Fgfr4 (fibroblast growth factor receptor 4): acts upstream of or within, IGI with Fgfr1 PMID:24259513
- Vdr (vitamin D (1,25-dihydroxyvitamin D3) receptor): involved in, ISO

GO term: positive regulation of parathyroid hormone secretion
Any process that activates or increases the frequency, rate or extent of parathyroid hormone secretion.
Identifier: GO:2000830
Synonyms: positive regulation of parathormone secretion; positive regulation of parathyrin secretion; positive regulation of PTH secretion
Parent terms: is a positive regulation of hormone secretion; is a positive regulation of multicellular organismal process; is a regulation of parathyroid hormone secretion
Regulates: positively regulates parathyroid hormone secretion
